microRNA set: negative regulation of blood circulation (GO:1903523)
Species: Rattus norvegicus
Database: miEAA, GO Annotations indirect mature

microRNAs (1):
- rno-miR-195-5p
